Gene list: Aortic Valve Stenosis
Species: Homo sapiens
Database: Harmonizome dataset HuGE Navigator Gene-Phenotype Associations
Description: An aortic valve disease that has_physical_basis_in incomplete opening of the aortic valve. (Human Disease Ontology, DOID_1712)
Set type: phenotype
Association: gene-phenotype associations by automated GWAS curation
Measurement: genetic association by text-mining

Genes (33):
- ABCA1 (ATP binding cassette subfamily A member 1)
- ACE (angiotensin I converting enzyme)
- AGTR1 (angiotensin II receptor type 1)
- AGTR2 (angiotensin II receptor type 2)
- APOA1 (apolipoprotein A1)
- APOA5 (apolipoprotein A5)
- APOB (apolipoprotein B)
- APOC4 (apolipoprotein C4)
- APOE (apolipoprotein E)
- CASR (calcium sensing receptor)
- CCN2 (cellular communication network factor 2)
- CCR5 (C-C motif chemokine receptor 5)
- CETP (cholesteryl ester transfer protein)
- CMA1 (chymase 1)
- ELN (elastin)
- FBN1 (fibrillin 1)
- GALNT2 (polypeptide N-acetylgalactosaminyltransferase 2)
- IL10 (interleukin 10)
- LCAT (lecithin-cholesterol acyltransferase)
- LIPC (lipase C, hepatic type)
- LIPG (lipase G, endothelial type)
- LPA (lipoprotein(a))
- LPL (lipoprotein lipase)
- MTHFR (methylenetetrahydrofolate reductase)
- MTRR (5-methyltetrahydrofolate-homocysteine methyltransferase reductase)
- MYO7A (myosin VIIA)
- PLTP (phospholipid transfer protein)
- PTH (parathyroid hormone)
- SCARB1 (scavenger receptor class B member 1)
- SELPLG (selectin P ligand)
- SLC19A1 (solute carrier family 19 member 1)
- TGFB1 (transforming growth factor beta 1)
- VDR (vitamin D receptor)
